# cell morphogenesis involved in neuron differentiation (GO:0048667)

Organism: Rattus norvegicus
Source: miEAA, GO Annotations indirect mature

microRNAs (2):
rno-miR-106b-5p, rno-miR-93-5p
